1-phosphatidylinositol-5-phosphate 4-kinase activity
Homo sapiens, miEAA, miRPathDB GO Molecular function mature

microRNAs (2):
hsa-miR-7154-3p, hsa-miR-6729-3p
